bacterial vaginosis
Homo sapiens, Alliance of Genome Resources disease annotations

A vaginitis that is characterized by a grayish vaginal discharge usually of foul odor and the presence of Gardnerella vaginalis.

Identifier: DOID:3385
Synonyms: Bacterial Vaginitides; Bacterial Vaginitis; Bacterial Vaginoses; Nonspecific Vaginitis
Parent terms: is a bacterial infectious disease; is a vaginitis
Evidence codes: IAGP association of genotype and phenotype

Associated genes (1):
- MBL2 (mannose binding lectin 2): implicated, IAGP PMID:17470593
